Richieri Costa-Pereira Syndrome
Homo sapiens, Rat Genome Database disease ontology annotations

Identifier: DOID:9004119
Synonyms: RCPS; Richieri-Costa and Pereira form of acrofacial dysostosis; Robin sequence with cleft mandible and limb anomalies
Parent terms: is a clubfoot; is a syndrome; is a Weissenbacher-Zweymuller syndrome; is a Congenital Hand Deformities
Evidence codes: EXP inferred from experiment; IAGP association of genotype and phenotype

Genes annotated directly (1):
- EIF4A3 (eukaryotic translation initiation factor 4A3): EXP from CTD; IAGP from ClinVar; IAGP from OMIM
